Organism: Macaca mulatta
Source: Gene Ontology annotations
Aspect: biological process
Evidence codes: IEA electronic annotation

Genes annotated directly (1):
- TRNT1: involved in, IEA

Further genes annotated to more specific terms (7):
- ZCCHC7 (zinc finger CCHC-type containing 7)
- EXOSC3 (exosome component 3)
- EXOSC2 (exosome component 2)
- EXOSC9 (exosome component 9)
- EXOSC10 (exosome component 10)
- EXOSC8 (exosome component 8)
- EXOSC7 (exosome component 7)

GO term: tRNA surveillance
The set of processes involved in identifying and degrading defective or aberrant tRNAs.
Identifier: GO:0106354
Parent terms: is a tRNA decay; is a RNA surveillance
Child terms with annotated genes: TRAMP-dependent tRNA surveillance pathway (7)
